Malignant Uterine Corpus Neoplasm
Homo sapiens, Harmonizome dataset DisGeNET Gene-Disease Associations

Link: https://www.disgenet.org/browser/0/1/0/C0153574
Set type: disease
Association: gene-disease associations curated from genetic association studies
Measurement: genetic association by data aggregation from genome-wide association and other genetic association studies

Genes (25):
BRAF, CTNNB1, ERBB2, ERBB3, FBXW7, FGFR2, HRAS, KRAS, MAP2K1, MTOR, MYCN, NFE2L2, NRAS, PIK3CA, PIK3R1, POLE, PPP2R1A, PTEN, RAC1, RHEB, SOS1, SPOP, TP53, U2AF1, XPO1
